Organism: Homo sapiens
Source: Gene Ontology annotations
Aspect: biological process
Evidence codes: IEA electronic annotation; IMP mutant phenotype; ISS sequence or structural similarity

Genes annotated directly (3):
- BATF (basic leucine zipper ATF-like transcription factor): involved in, ISS; IEA
- BMP4 (bone morphogenetic protein 4): involved in, IMP PMID:12421925
- SHH (sonic hedgehog signaling molecule): involved in, IMP PMID:14764698; IEA

Further genes annotated to more specific terms (4):
FLT3, LIG4, SOX4, SPI1

GO term: lymphoid progenitor cell differentiation
The process in which a precursor cell type acquires the specialized features of a lymphoid progenitor cell. Lymphoid progenitor cells include progenitor cells for any of the lymphoid lineages.
Identifier: GO:0002320
Parent terms: is a hematopoietic progenitor cell differentiation
Child terms with annotated genes: pro-B cell differentiation (3); pro-T cell differentiation (1)
